# recovery from enhanced locomotion variant

Organism: Caenorhabditis elegans
Source: WormBase phenotype annotations

Animals that exhibit an increase in locomotion activity do not return to basal level locomotion activity at the same rate as that of control animals.

Genes whose perturbation gives this phenotype (3):
- che-2 (WD_REPEATS_REGION domain-containing protein): (allele) WBPaper00038487
- osm-6 (Intraflagellar transport protein 52 C-terminal domain-containing protein): (allele) WBPaper00038487
- tax-2 (Cyclic nucleotide-binding domain-containing protein): (allele) WBPaper00038487

Identifier: WBPhenotype:0002000
Parent terms: is a activity level variant
